Organism: Homo sapiens
Source: miEAA, miRPathDB GO Molecular function mature

microRNAs (1):
hsa-miR-197-3p

microRNA set: protein membrane anchor
